Atypical Fibroxanthoma Of Skin
Homo sapiens, Harmonizome dataset DisGeNET Gene-Disease Associations

Link: https://www.disgenet.org/browser/0/1/0/C0346053
Set type: disease
Association: gene-disease associations curated from genetic association studies
Measurement: genetic association by data aggregation from genome-wide association and other genetic association studies

Genes (26):
ACVRL1, ALK, CCND1, CD74, CDK4, CDKN2A, EZR, FGFR1, FGFR2, FGFR3, FOXC2, GPR4, IMP3, KRAS, MIB1, MITF, MKI67, MME, MYC, NRAS, PIK3CA, SEC62, SLPI, TNFRSF8, TP53,
TYR
